ganglionic eminence (part 3 of 4)
Mus musculus, Alliance of Genome Resources curated wild-type expression

Identifier: EMAPA:32665
Parent terms: part of telencephalon
Child terms with annotated genes: caudal ganglionic eminence (165); lateral ganglionic eminence (236); medial ganglionic eminence (268); ganglionic eminence mantle zone (61); ganglionic eminence marginal zone (18); ganglionic eminence subventricular zone (81); ganglionic eminence ventricular zone (102)
Aspect: anatomical structure

Genes expressed here, continued:
- Igsf1: (TS24, RNA in situ) PMID:20436479; (TS20, RNA in situ) PMID:20436479; 1 more
- Gnao1: (TS24, RNA in situ) PMID:20436479; (TS22, RNA in situ) PMID:20436479; 1 more
- Ccl7: (TS23, RNA in situ) PMID:16602821
- Lrrtm3: (TS22, RNA in situ) PMID:21345367
- Syn2: (TS23, RNA in situ) PMID:16602821
- Ca8: (TS23, RNA in situ) PMID:16602821
- Mc3r: (TS23, RNA in situ) PMID:16602821
- Trpv6: (TS23, RNA in situ) PMID:16602821
- Nrtn: (TS23, RNA in situ) PMID:16602821
- Cxcl12: (TS23, RNA in situ) PMID:16602821
- Neurog2: (TS23, RNA in situ) PMID:25191221; (TS23, RNA in situ) PMID:16602821
- Dixdc1: (TS22, RNA in situ) PMID:16378754
- Carm1: (TS23, RNA in situ) PMID:16602821
- Dab1: (TS23, RNA in situ) PMID:16602821
- Or1e21: (TS23, RNA in situ) PMID:16602821
- Ptprg: (TS23, RNA in situ) PMID:16602821
- BC005537: (TS23, RNA in situ) PMID:16602821
- Krtap3-3: (TS23, RNA in situ) PMID:16602821
- Phf3: (TS23, RNA in situ) PMID:16602821
- F2rl1: (TS23, RNA in situ) PMID:16602821
- Ndrg4: (TS23, RNA in situ) PMID:16602821
- Smad6: (TS23, RNA in situ) PMID:16602821
- Acvr2b (activin receptor IIB): (TS23, RNA in situ) PMID:16602821
- Nkd2: (TS23, RNA in situ) PMID:16602821
- Nfs1: (TS23, RNA in situ) PMID:16602821
- Nbas: (TS21, immunohistochemistry) PMID:29929043
- Aph1a: (TS23, RNA in situ) PMID:16602821
- Slit2: (TS20, RNA in situ) PMID:20436479; (TS24, RNA in situ) PMID:20436479; 1 more
- Lnx1: (TS23, RNA in situ) PMID:11922143
- Sox14: (TS24, RNA in situ) PMID:20436479; (TS22, RNA in situ) PMID:20436479; 1 more
- Prps1: (TS23, RNA in situ) PMID:16602821
- Grm4: (TS23, RNA in situ) PMID:16602821
- Calm1: (TS23, RNA in situ) PMID:16602821
- Sparc: (TS26, immunohistochemistry) PMID:35253855; (TS24, immunohistochemistry) PMID:35253855; 1 more
- Lhx3: (TS23, RNA in situ) PMID:16602821
- Gphn (gephyrin): (TS23, RNA in situ) PMID:16602821
- Strn: (TS23, RNA in situ) PMID:16602821
- Grin3b: (TS23, RNA in situ) PMID:16602821
- Dock7: (TS23, RNA in situ) PMID:16602821
- Tctn2: (TS23, RNA in situ) PMID:16602821
- Nras: (TS23, RNA in situ) PMID:16602821
- Nsfl1c: (TS23, RNA in situ) PMID:16602821
- Cyp4v3: (TS23, RNA in situ) PMID:16602821
- Ccr7 (C-C motif chemokine receptor 7): (TS23, RNA in situ) PMID:16602821
- Elp5: (TS24, western) PMID:19185337
- Pou2f2: (TS20, RNA in situ) PMID:20436479; (TS22, RNA in situ) PMID:20436479; 1 more
- Usp25: (TS24, RNA in situ) PMID:10644437
- Ppp1r16b: (TS23, RNA in situ) PMID:16602821
- Hddc3: (TS23, RNA in situ) PMID:16602821
- Mif: (TS23, RNA in situ) PMID:16602821
- Tsc22d1 (TSC22 domain family, member 1): (TS22, RNA in situ) PMID:20436479; (TS24, RNA in situ) PMID:20436479; 1 more
- Mgll (monoglyceride lipase): (TS22, RNA in situ) PMID:21345367
- Prkcb: (TS23, RNA in situ) PMID:16602821
- Lingo1: (TS23, RNA in situ) PMID:16602821
- Dock2: (TS23, RNA in situ) PMID:16602821
- Akap8l: (TS23, RNA in situ) PMID:16602821
- Cacng5: (TS23, RNA in situ) PMID:16602821
- Prkcz: (TS23, RNA in situ) PMID:16602821
- Btg3: (TS23, RNA in situ) PMID:16602821
- Cisd2: (TS23, RNA in situ) PMID:16602821
- Ak4: (TS23, RNA in situ) PMID:16602821
- AB041806: (TS23, RNA in situ) PMID:16602821
- Lhx6: (TS24, RNA in situ) PMID:20436479; (TS21, RNA in situ) PMID:16807322; 6 more
- Zfp758: (TS23, RNA in situ) PMID:16602821
- Nckipsd: (TS23, RNA in situ) PMID:16602821
- Sin3b: (TS23, RNA in situ) PMID:16602821
- Lrrc47: (TS23, RNA in situ) PMID:16602821
- H3c15: (TS22, RNA in situ) PMID:21966449
- Nr1d1 (nuclear receptor subfamily 1, group D, member 1): (TS22, RNA in situ) PMID:20436479; (TS20, RNA in situ) PMID:20436479; 1 more
- Hcfc2: (TS23, RNA in situ) PMID:16602821
- Hnrnpdl: (TS23, RNA in situ) PMID:16602821
- Elf2: (TS23, RNA in situ) PMID:16602821
- Extl3: (TS20, RNA in situ) PMID:15246697; (TS20, RNA in situ) PMID:14618397
- Nanos1: (TS23, RNA in situ) PMID:16602821
- Islr2: (TS24, RNA in situ) PMID:20436479; (TS20, RNA in situ) PMID:20436479; 1 more
- Tek: (TS23, RNA in situ) PMID:16602821
- Cdkn2c: (TS23, RNA in situ) PMID:16602821
- Efna5: (TS23, RNA in situ) PMID:16602821
- Vsx2: (TS23, RNA in situ) PMID:16602821
- Nckap1: (TS23, RNA in situ) PMID:16602821
- Ghr (growth hormone receptor): (TS23, RNA in situ) PMID:16602821
- Chrd (chordin): (TS23, RNA in situ) PMID:16602821
- Ntrk2: (TS23, RNA in situ) PMID:16602821
- Lrpap1: (TS23, RNA in situ) PMID:16602821
- Dyrk1a (dual-specificity tyrosine phosphorylation regulated kinase 1a): (TS23, RNA in situ) PMID:16602821
- Cxcr6: (TS23, RNA in situ) PMID:16602821
- Kdm5b: (TS22, RNA in situ) PMID:14516692
- Celf2: (TS23, RNA in situ) PMID:16602821
- Atg4b: (TS23, RNA in situ) PMID:16602821
- Fcer1g: (TS23, RNA in situ) PMID:16602821
- Igf2bp1: (TS20, RNA in situ) PMID:20436479; (TS22, RNA in situ) PMID:20436479; 1 more
- Cmtm5: (TS23, RNA in situ) PMID:16602821
- Kif18a: (TS23, RNA in situ) PMID:16602821
- Pbx1: (TS20, RNA in situ) PMID:19386638; (TS20, RNA in situ) PMID:20436479; 2 more
- Bcl2a1a: (TS23, RNA in situ) PMID:8952545
- Dusp6: (TS23, RNA in situ) PMID:16602821
- Fzd5: (TS20, RNA in situ) PMID:17582687
- Rest: (TS23, RNA in situ) PMID:16602821
- Baz1b: (TS23, RNA in situ) PMID:16602821
- Map3k5: (TS23, RNA in situ) PMID:16602821
- Anxa5: (TS23, RNA in situ) PMID:16602821
- Six3: (TS23, RNA in situ) PMID:16602821; (TS22, RNA in situ) PMID:17084678; 1 more
- Ccn3: (TS23, RNA in situ) PMID:16602821
- Gng7: (TS23, RNA in situ) PMID:16602821
- Gria2: (TS23, RNA in situ) PMID:16602821
- Drd1: (TS23, RNA in situ) PMID:16602821; (TS23, RNA in situ) PMID:19386638
- Nr1h4: (TS23, RNA in situ) PMID:19386638
- Cspg5: (TS23, RNA in situ) PMID:16602821
- Cdc6: (TS23, RNA in situ) PMID:16602821
- S1pr2: (TS23, RNA in situ) PMID:16602821
- Mirlet7d: (TS24, RNA in situ) PMID:31653921; (TS21, RNA in situ) PMID:31653921
- Camsap1: (TS22, RNA in situ) PMID:36283405
- Zfyve19: (TS23, RNA in situ) PMID:16602821
- Pclo: (TS23, RNA in situ) PMID:16602821
- Nfil3: (TS23, RNA in situ) PMID:16602821
- Ptn: (TS23, RNA in situ) PMID:16602821
- Trim5: (TS23, RNA in situ) PMID:16602821
- Tm4sf20: (TS23, RNA in situ) PMID:16602821
- Nova1: (TS22, RNA in situ) PMID:20436479; (TS24, RNA in situ) PMID:20436479; 2 more
- Trmt9b: (TS23, RNA in situ) PMID:16602821
- Klk1b4: (TS23, RNA in situ) PMID:16602821
- Sall1: (TS20, RNA in situ) PMID:11231076
- Napa: (TS23, RNA in situ) PMID:16602821
- Noct: (TS23, RNA in situ) PMID:16602821
- Gstm2: (TS23, RNA in situ) PMID:16602821
- Cops7b (COP9 signalosome subunit 7B): (TS23, RNA in situ) PMID:16602821
- Dlgap4: (TS26, RNA in situ) PMID:35585091; (TS25, RNA in situ) PMID:35585091; 3 more
- Trim9: (TS23, RNA in situ) PMID:16602821
- Notch2: (TS23, RNA in situ) PMID:16602821
- Akap6: (TS23, RNA in situ) PMID:16602821
- Crh: (TS23, RNA in situ) PMID:16602821
- Slc45a4: (TS23, RNA in situ) PMID:16602821
- Ppm1n (protein phosphatase, Mg2+/Mn2+ dependent, 1N (putative)): (TS23, RNA in situ) PMID:16602821
- Ext2: (TS23, RNA in situ) PMID:16602821
- Etv3: (TS23, RNA in situ) PMID:16602821
- Kctd13: (TS23, RNA in situ) PMID:16602821
- Enc1 (ectodermal-neural cortex 1): (TS23, RNA in situ) PMID:16602821
- Abr: (TS23, RNA in situ) PMID:16602821
- Nefl: (TS24, RNA in situ) PMID:20436479; (TS20, RNA in situ) PMID:20436479; 1 more
- Pde1c: (TS23, RNA in situ) PMID:16602821
- Zscan22: (TS23, RNA in situ) PMID:16602821
- Ntrk3 (neurotrophic tyrosine kinase, receptor, type 3): (TS23, RNA in situ) PMID:16602821; (TS20, RNA in situ) PMID:20436479; 2 more
- Fzd2: (TS20, RNA in situ) PMID:17582687
- Bin1 (bridging integrator 1): (TS23, RNA in situ) PMID:16602821
- Nos1: (TS23, RNA in situ) PMID:16602821; (TS24, RNA in situ) PMID:20436479; 5 more
- Fut4: (TS22, western) PMID:23615909
- Fam131a: (TS23, RNA in situ) PMID:16602821
- Zswim6: (TS24, RNA in situ) PMID:20436479; (TS20, RNA in situ) PMID:20436479; 1 more
- Dach1: (TS20, RNA in situ) PMID:11025202; (TS20, RNA in situ) PMID:10502109
- Gaa: (TS23, RNA in situ) PMID:16602821
- Flt3: (TS23, RNA in situ) PMID:16602821
- Csf1r: (TS23, RNA in situ) PMID:16602821
- Epb41: (TS23, RNA in situ) PMID:16602821
- Cdc42ep4: (TS23, RNA in situ) PMID:16602821
- Fgfr4: (TS23, RNA in situ) PMID:16602821
- Tm9sf4: (TS23, RNA in situ) PMID:16602821
- Msx1: (TS20, RNA in situ) PMID:20436479; (TS23, RNA in situ) PMID:16602821; 2 more
- Hoxc5: (TS23, RNA in situ) PMID:16602821
- Gemin2: (TS23, RNA in situ) PMID:16602821
- Macf1: (TS23, RNA in situ) PMID:16602821
- Pomc: (TS24, RNA in situ) PMID:20436479; (TS20, RNA in situ) PMID:20436479; 1 more
- Sema5a: (TS24, RNA in situ) PMID:20436479; (TS20, RNA in situ) PMID:20436479; 2 more
- Flt1: (TS23, RNA in situ) PMID:16602821
- Spata2: (TS23, RNA in situ) PMID:16602821
- Atp5if1: (TS23, RNA in situ) PMID:16602821
- Cbln3: (TS23, RNA in situ) PMID:16602821
- Thsd7a: (TS23, RNA in situ) PMID:16602821
- Scrn1: (TS23, RNA in situ) PMID:16602821
- Nkd1: (TS23, RNA in situ) PMID:16602821
- Htr1b: (TS23, RNA in situ) PMID:16602821
- Ercc5: (TS23, RNA in situ) PMID:16602821
- Htr5a: (TS23, RNA in situ) PMID:16602821
- Pak1: (TS23, RNA in situ) PMID:16602821
- Acadm: (TS23, RNA in situ) PMID:16602821
- Entpd4: (TS23, RNA in situ) PMID:16602821
- Fam222b: (TS23, RNA in situ) PMID:16602821
- Lpar2: (TS21, RNA in situ) PMID:12401212; (TS23, RNA in situ) PMID:16602821
- Dgcr2: (TS23, RNA in situ) PMID:16602821
- Kdm4b: (TS21, RNA in situ) PMID:27023172
- Htr3a: (TS23, RNA in situ) PMID:16602821
- Ccm2: (TS22, RNA in situ) PMID:16455310
- Cntn4: (TS23, RNA in situ) PMID:16602821
- Smo: (TS23, RNA in situ) PMID:16602821
- A330076H08Rik: (TS23, RNA in situ) PMID:16602821
- Htr1f (5-hydroxytryptamine (serotonin) receptor 1F): (TS22, RNA in situ) PMID:16824687; (TS23, RNA in situ) PMID:16602821
- Gata6: (TS23, RNA in situ) PMID:16602821
- Tle1: (TS22, RNA in situ) PMID:21966449
- Dclk1: (TS21, RNA in situ) PMID:10533048; (TS25, RNA in situ) PMID:18075264; 4 more
- Umad1: (TS23, RNA in situ) PMID:16602821
- Arhgap44: (TS23, RNA in situ) PMID:16602821
- Camk1: (TS23, RNA in situ) PMID:16602821
- Sppl3: (TS23, RNA in situ) PMID:16602821
- Malat1: (TS23, RNA in situ) PMID:16602821
- Tbr1: (TS23, RNA in situ) PMID:19386638
- Dlx5: (TS24, RNA in situ) PMID:20436479; (TS23, RNA in situ) PMID:16602821; 8 more
- Ywhag: (TS23, RNA in situ) PMID:16602821
- Adar: (TS23, RNA in situ) PMID:16602821
- Ckb: (TS23, RNA in situ) PMID:16602821
- Dok4: (TS23, RNA in situ) PMID:16602821
- Rundc1 (RUN domain containing 1): (TS23, RNA in situ) PMID:16602821
- Irak4: (TS23, RNA in situ) PMID:16602821
- Sox9: (TS23, RNA in situ) PMID:16602821
- St8sia2 (ST8 alpha-N-acetyl-neuraminide alpha-2,8-sialyltransferase 2): (TS23, RNA in situ) PMID:16602821
- Gna12: (TS23, RNA in situ) PMID:16602821
- Akna: (TS23, RNA in situ) PMID:16602821
- Resp18: (TS22, RNA in situ) PMID:30635555; (TS23, RNA in situ) PMID:16602821
- Plxna3: (TS24, RNA in situ) PMID:20436479; (TS20, RNA in situ) PMID:20436479; 2 more
- Farp2: (TS23, RNA in situ) PMID:16602821
- Nck2: (TS23, RNA in situ) PMID:16602821
- Atg4d: (TS23, RNA in situ) PMID:16602821
- Ciita: (TS23, RNA in situ) PMID:16602821
- Trp53bp1: (TS23, RNA in situ) PMID:19386638
- Pitpnm1: (TS23, RNA in situ) PMID:16602821
- Trpv1 (transient receptor potential cation channel, subfamily V, member 1): (TS23, RNA in situ) PMID:16602821
- Epb41l2: (TS23, RNA in situ) PMID:16602821
- Hspa12b: (TS23, RNA in situ) PMID:16602821
- Fzd7: (TS20, RNA in situ) PMID:17582687
- Pik3r1 (phosphoinositide-3-kinase regulatory subunit 1): (TS23, RNA in situ) PMID:16602821
- Tspyl2: (TS23, RNA in situ) PMID:16602821
- Pign: (TS23, RNA in situ) PMID:16602821
- Bsn: (TS23, RNA in situ) PMID:16602821
- Igf2: (TS24, RNA in situ) PMID:20436479; (TS20, RNA in situ) PMID:20436479; 1 more
- Fgfr2 (fibroblast growth factor receptor 2): (TS23, RNA in situ) PMID:16602821; (TS20, RNA in situ) PMID:22987770; 1 more
- Acp2: (TS23, RNA in situ) PMID:16602821
- Nrxn3: (TS21, RNA in situ) PMID:7722633
- Lrrtm1 (leucine rich repeat transmembrane neuronal 1): (TS23, RNA in situ) PMID:16602821
- Nectin3: (TS23, RNA in situ) PMID:16602821; (TS24, RNA in situ) PMID:20436479; 2 more
- Mpc1 (mitochondrial pyruvate carrier 1): (TS23, RNA in situ) PMID:16602821
- Pdxdc1: (TS23, RNA in situ) PMID:16602821
- Omp: (TS23, RNA in situ) PMID:16602821
- Numbl: (TS23, RNA in situ) PMID:16602821
- Shcbp1: (TS24, RNA in situ) PMID:20436479; (TS22, RNA in situ) PMID:20436479; 1 more
- Aldh6a1: (TS23, RNA in situ) PMID:16602821
- Sall3: (TS20, RNA in situ) PMID:11231076; (TS20, RNA in situ) PMID:19386638
- Cln5: (TS23, RNA in situ) PMID:15207259; (TS23, RNA in situ) PMID:16602821
- Exosc6: (TS23, RNA in situ) PMID:16602821
- Dynll1: (TS23, RNA in situ) PMID:16602821
- Foxd2: (TS21, RNA in situ) PMID:9510020
- Snrpe: (TS23, RNA in situ) PMID:16602821
- Itgb1: (TS23, RNA in situ) PMID:16602821
- Stau1: (TS23, RNA in situ) PMID:16602821
- Adra2b: (TS23, RNA in situ) PMID:16602821
- 9630010G10Rik: (TS23, RNA in situ) PMID:16602821
- Calb1: (TS20, immunohistochemistry) PMID:16957084; (TS21, immunohistochemistry) PMID:19037081
- Kcnh5 (potassium voltage-gated channel, subfamily H (eag-related), member 5): (TS23, RNA in situ) PMID:16602821
- S1pr1: (TS21, RNA in situ) PMID:12401212; (TS23, RNA in situ) PMID:16602821
- Elp1: (TS24, western) PMID:19185337
- Dppa3: (TS23, RNA in situ) PMID:16602821
- Bax: (TS23, RNA in situ) PMID:16602821
- Cux1: (TS23, RNA in situ) PMID:16602821
- Ptprk: (TS23, RNA in situ) PMID:16602821
- Xcr1: (TS23, RNA in situ) PMID:16602821
- 4833439L19Rik: (TS23, RNA in situ) PMID:16602821
- Mrpl58: (TS23, RNA in situ) PMID:16602821
- Ceacam1: (TS23, RNA in situ) PMID:16602821
- Tec: (TS23, RNA in situ) PMID:16602821
- Flt4: (TS23, RNA in situ) PMID:16602821
- Chrm1: (TS23, RNA in situ) PMID:16602821
- Rai1: (TS23, RNA in situ) PMID:16602821
- Atxn10: (TS23, RNA in situ) PMID:16602821
- Nbr1: (TS23, RNA in situ) PMID:16602821
- Cldn5: (TS23, RNA in situ) PMID:16602821
- Eif4ebp1: (TS23, RNA in situ) PMID:16602821
- Erc2 (ELKS/RAB6-interacting/CAST family member 2): (TS23, RNA in situ) PMID:16602821
- Sdcbp: (TS23, RNA in situ) PMID:16602821
- Gnas: (TS23, RNA in situ) PMID:16602821
- Ube3a (ubiquitin protein ligase E3A): (TS23, RNA in situ) PMID:16602821
- Gstp1 (glutathione S-transferase, pi 1): (TS23, RNA in situ) PMID:16602821
- Snx5: (TS23, RNA in situ) PMID:16602821
- Adora2a: (TS23, RNA in situ) PMID:16602821
- Dbx1: (TS24, RNA in situ) PMID:20436479; (TS20, RNA in situ) PMID:20436479; 2 more
- Becn1: (TS23, RNA in situ) PMID:16602821
- Rps25 (ribosomal protein S25): (TS23, RNA in situ) PMID:16602821
- Mylk: (TS23, RNA in situ) PMID:16602821
- Snrk: (TS23, RNA in situ) PMID:16602821
- Rorb: (TS23, RNA in situ) PMID:16602821; (TS22, RNA in situ) PMID:12966220; 3 more
- Cdk17: (TS23, RNA in situ) PMID:16602821
- Slitrk2: (TS23, RNA in situ) PMID:16602821
- Jag1: (TS23, RNA in situ) PMID:16602821
- Cxcl9: (TS23, RNA in situ) PMID:16602821
- Tbx19: (TS22, RNA in situ) PMID:20436479; (TS24, RNA in situ) PMID:20436479; 1 more
- Gli1 (GLI-Kruppel family member GLI1): (TS20, RNA in situ) PMID:12397105; (TS21, RNA in situ) PMID:15280216
- Hdac6: (TS23, RNA in situ) PMID:16602821
- Ackr3: (TS20, RNA in situ) PMID:25085881; (TS23, RNA in situ) PMID:16602821
- Nkx6-2: (TS22, RNA in situ) PMID:20436479; (TS20, RNA in situ) PMID:20436479; 2 more
- Hsp90ab1: (TS23, RNA in situ) PMID:16602821
- Arc: (TS23, RNA in situ) PMID:16602821
- Dhx58: (TS23, RNA in situ) PMID:16602821
- Caprin1: (TS23, RNA in situ) PMID:16602821
- Fbxo38: (TS23, RNA in situ) PMID:16602821
- Rcor2 (REST corepressor 2): (TS23, RNA in situ) PMID:16602821
- Vcan: (TS23, RNA in situ) PMID:16602821
- Akap8: (TS23, RNA in situ) PMID:16602821
- Itm2b: (TS23, RNA in situ) PMID:16602821
- Aco2: (TS23, RNA in situ) PMID:16602821
- Axl: (TS23, RNA in situ) PMID:16602821
- Mrpl15: (TS23, RNA in situ) PMID:16602821
- Fgfr1: (TS24, RNA in situ) PMID:20436479; (TS23, RNA in situ) PMID:16602821; 2 more
- Dusp1: (TS23, RNA in situ) PMID:16602821
- Nhlrc2: (TS23, RNA in situ) PMID:16602821
- Ephb2 (Eph receptor B2): (TS24, RNA in situ) PMID:20436479; (TS20, RNA in situ) PMID:20436479; 2 more
- Chrnb2: (TS23, RNA in situ) PMID:16602821
- Ccr4 (C-C motif chemokine receptor 4): (TS23, RNA in situ) PMID:19386638; (TS23, RNA in situ) PMID:16602821
- F2r: (TS22, RNA in situ) PMID:20436479; (TS23, RNA in situ) PMID:16602821; 2 more
- Grm5 (glutamate receptor, metabotropic 5): (TS23, RNA in situ) PMID:16602821
- Ppp1r9b (protein phosphatase 1, regulatory subunit 9B): (TS23, RNA in situ) PMID:16602821
- Epdr1: (TS20, RNA in situ) PMID:20436479; (TS24, RNA in situ) PMID:20436479; 1 more
- Vps72: (TS23, RNA in situ) PMID:16602821
- Mki67: (TS22, RNA in situ) PMID:30635555
- Ppfia1: (TS23, RNA in situ) PMID:16602821
- Dlk1: (TS20, RNA in situ) PMID:20436479; (TS24, RNA in situ) PMID:20436479; 1 more
- Tert: (TS22, RT-PCR) PMID:19923274
- Stx3: (TS23, RNA in situ) PMID:16602821
- Dip2b: (TS23, RNA in situ) PMID:16602821
- Nkx2-2: (TS24, RNA in situ) PMID:20436479; (TS22, RNA in situ) PMID:20436479; 2 more
- Azi2: (TS23, RNA in situ) PMID:16602821
- Flt3l: (TS23, RNA in situ) PMID:16602821
- D16Ertd472e: (TS22, immunohistochemistry) PMID:27404227
- Dcc: (TS23, RNA in situ) PMID:16602821
- Carhsp1: (TS23, RNA in situ) PMID:18250082; (TS21, RNA in situ) PMID:18250082
- Zfp521: (TS23, RNA in situ) PMID:16602821
- Epha3: (TS23, RNA in situ) PMID:15892098; (TS23, RNA in situ) PMID:16602821; 8 more
- Tmem33: (TS23, RNA in situ) PMID:16602821
- Mrpl49: (TS23, RNA in situ) PMID:16602821
- Nlrp3: (TS23, RNA in situ) PMID:16602821
- Atp11a (ATPase, class VI, type 11A): (TS23, RNA in situ) PMID:16602821
- Sez6l: (TS23, RNA in situ) PMID:16602821
- Fkbp7: (TS23, RNA in situ) PMID:16602821
- Robo1: (TS24, RNA in situ) PMID:20436479; (TS20, RNA in situ) PMID:20436479; 3 more
- Htr1d: (TS23, RNA in situ) PMID:16602821; (TS24, RNA in situ) PMID:16824687
- Syngr3: (TS23, RNA in situ) PMID:16602821
- Cacng6 (calcium channel, voltage-dependent, gamma subunit 6): (TS23, RNA in situ) PMID:16602821
- Nr4a1: (TS23, RNA in situ) PMID:19386638
- Stra6: (TS23, RNA in situ) PMID:16602821
- Psen1: (TS23, RNA in situ) PMID:16602821
- Rgs8: (TS23, RNA in situ) PMID:16602821
- Khk: (TS23, RNA in situ) PMID:16602821
- Slc29a1: (TS23, RNA in situ) PMID:16602821
- Htr2b: (TS23, RNA in situ) PMID:16602821
- Slc2a5: (TS23, RNA in situ) PMID:16602821
- Irx3: (TS23, RNA in situ) PMID:16602821
- Park7: (TS23, RNA in situ) PMID:16602821
- Arhgef7 (Rho guanine nucleotide exchange factor): (TS23, RNA in situ) PMID:16602821
- Thbs1: (TS22, RNA in situ) PMID:20436479; (TS24, RNA in situ) PMID:20436479; 1 more
- Ank2: (TS23, RNA in situ) PMID:16602821
- Lypd6: (TS23, RNA in situ) PMID:16602821
- Etf1: (TS23, RNA in situ) PMID:16602821
- Otp: (TS24, RNA in situ) PMID:20436479; (TS20, RNA in situ) PMID:20436479; 2 more
- Bmi1: (TS23, RNA in situ) PMID:16602821
- Ecel1: (TS23, RNA in situ) PMID:16602821
- Steap1: (TS23, RNA in situ) PMID:16602821
- Suv39h1: (TS23, RNA in situ) PMID:16602821
- Elavl3 (ELAV like RNA binding protein 3): (TS23, RNA in situ) PMID:16602821
- Zfp945: (TS23, RNA in situ) PMID:16602821
- Col22a1 (collagen, type XXII, alpha 1): (TS24, RNA in situ) PMID:20436479; (TS22, RNA in situ) PMID:20436479; 1 more
- Jag2: (TS23, RNA in situ) PMID:16602821
- Rbck1: (TS23, RNA in situ) PMID:16602821
- Dmbt1: (TS23, RNA in situ) PMID:16602821
- Sirt1: (TS23, RNA in situ) PMID:16602821
- Hdac2: (TS23, RNA in situ) PMID:16602821
- Ensa: (TS23, RNA in situ) PMID:16602821
- Zfp618: (TS23, RNA in situ) PMID:19386638
- Med1: (TS23, RNA in situ) PMID:16602821
- Lpar3: (TS23, RNA in situ) PMID:16602821
- Dpf3: (TS23, RNA in situ) PMID:16602821
- Krit1: (TS23, RNA in situ) PMID:16602821; (TS22, RNA in situ) PMID:16455310; 1 more
- Magel2: (TS22, RNA in situ) PMID:20436479; (TS20, RNA in situ) PMID:20436479; 1 more
- Septin4: (TS23, RNA in situ) PMID:16602821
- Eif3a: (TS23, RNA in situ) PMID:16602821
- Ackr2: (TS23, RNA in situ) PMID:16602821
- Myo7a: (TS23, RNA in situ) PMID:16602821
- Dock10: (TS23, RNA in situ) PMID:16602821
- P2rx4: (TS23, RNA in situ) PMID:16602821
- Slco1c1: (TS23, RNA in situ) PMID:16602821
- Nptx1: (TS23, RNA in situ) PMID:16602821
- Fem1c: (TS23, RNA in situ) PMID:16602821
- Pvalb: (TS23, RNA in situ) PMID:16602821
- Ier5: (TS23, RNA in situ) PMID:16602821
- Epcam: (TS23, RNA in situ) PMID:16602821
- Cadps: (TS23, RNA in situ) PMID:16602821
- Arpp21 (cyclic AMP-regulated phosphoprotein, 21): (TS23, RNA in situ) PMID:16602821
- Caln1 (calneuron 1): (TS23, RNA in situ) PMID:16602821
- Rora: (TS22, RNA in situ) PMID:20436479; (TS24, RNA in situ) PMID:20436479; 2 more
- Ebf1: (TS22, RNA in situ) PMID:30177526; (TS21, RNA in situ) PMID:12421703; 1 more
- Dap3: (TS23, RNA in situ) PMID:16602821
- Eef1a2: (TS23, RNA in situ) PMID:16602821
- Sox4os: (TS23, RNA in situ) PMID:26802803
- Hdac1: (TS23, RNA in situ) PMID:16602821
- Elmo2: (TS23, RNA in situ) PMID:16602821
- Bmp4 (bone morphogenetic protein 4): (TS23, RNA in situ) PMID:16602821; (TS20, RNA in situ) PMID:20436479; 2 more
- Ntrk1: (TS24, RNA in situ) PMID:20436479; (TS22, RNA in situ) PMID:20436479; 2 more
- Olfm1 (olfactomedin 1): (TS23, RNA in situ) PMID:16602821
- Cdkn2d (cyclin dependent kinase inhibitor 2D): (TS23, RNA in situ) PMID:16602821
- Ltbp3: (TS22, RNA in situ) PMID:20436479; (TS20, RNA in situ) PMID:20436479; 1 more
- Cdkn1a: (TS23, RNA in situ) PMID:16602821
- Intu: (TS23, RNA in situ) PMID:16602821
- Nap1l5: (TS20, RNA in situ) PMID:20436479; (TS24, RNA in situ) PMID:20436479; 1 more
- Gm4129: (TS23, RNA in situ) PMID:16602821
- Ppm1e: (TS23, RNA in situ) PMID:16602821
- Vdac1: (TS23, RNA in situ) PMID:16602821
- Ccdc163: (TS23, RNA in situ) PMID:16602821
- Nrg1 (neuregulin 1): (TS20, RNA in situ) PMID:20436479; (TS24, RNA in situ) PMID:20436479; 1 more
- Acvr1b: (TS23, RNA in situ) PMID:16602821
- Snhg11: (TS22, RNA in situ) PMID:20436479; (TS20, RNA in situ) PMID:20436479; 1 more
- Ifnar1: (TS23, RNA in situ) PMID:16602821
- Csn3: (TS23, RNA in situ) PMID:16602821
- Glycam1: (TS23, RNA in situ) PMID:16602821
- Mafa: (TS23, RNA in situ) PMID:19386638
- Cacng1: (TS23, RNA in situ) PMID:16602821
- Cemip: (TS23, RNA in situ) PMID:16602821
- Hacl1: (TS23, RNA in situ) PMID:16602821
- Dlx1as: (TS23, RNA in situ) PMID:23415800; (TS21, RNA in situ) PMID:23415800; 1 more
- Mecp2: (TS23, RNA in situ) PMID:16602821
- Rbms1: (TS23, RNA in situ) PMID:16602821
- Chrm5: (TS23, RNA in situ) PMID:16602821
- Efna3: (TS23, RNA in situ) PMID:16602821
- Crhr2: (TS23, RNA in situ) PMID:16602821
- Fes: (TS23, RNA in situ) PMID:16602821
- Myo5a: (TS23, RNA in situ) PMID:16602821
- Pcyt1a: (TS23, RNA in situ) PMID:16602821
- Gsx1: (TS20, RNA in situ) PMID:19386638; (TS21, RNA in situ) PMID:8589431
- Cxcr4: (TS23, RNA in situ) PMID:16602821; (TS22, immunohistochemistry) PMID:15756692
- Ccl5 (C-C motif chemokine ligand 5): (TS23, RNA in situ) PMID:16602821
- Ntsr1: (TS23, RNA in situ) PMID:16602821
- Baiap2: (TS23, RNA in situ) PMID:16602821
- Chchd3: (TS23, RNA in situ) PMID:16602821
- Zbtb18 (zinc finger and BTB domain containing 18): (TS20, RNA in situ) PMID:17447250; (TS23, RNA in situ) PMID:16602821
- Fzd9: (TS20, RNA in situ) PMID:17582687
- Alk: (TS23, RNA in situ) PMID:16602821
- Kcna2: (TS24, RNA in situ) PMID:20436479; (TS20, RNA in situ) PMID:20436479; 1 more
- Rapsn: (TS23, RNA in situ) PMID:16602821
